Organism: Homo sapiens
Source: Harmonizome dataset PFOCR Pathway Figure Associations 2023
Set type: pathway

Genes (30):
JUN GPR65 TXNIP MYC CASP3 BID MT1G IL13 NDRG1 TBP AQP4 TNF MT1X BCL2L1 BAX ARNT CREB1 AHR TWIST2 AQP3 CASP8 TNFSF10 NFKB2 FOS CYP1A1
BCL2 CSF2 GLI2 AKT1 TGFB1

Gene set: PMC3018769__F8
Composite figure from all time points of microarray data showing apoptotic pathways in HepG2 cells when exposed to PCB-153 (70µM) and PCB-77 (70µM) (Pathway Figure Optical Character Recognition, )
Study: PMC3018769
Link: https://pfocr.wikipathways.org/figures/PMC3018769__F8.html
